ADP binding
Macaca mulatta, Gene Ontology annotations

Binding to ADP, adenosine 5'-diphosphate.

Identifier: GO:0043531
Synonyms: adenosine 5'-diphosphate binding; adenosine diphosphate binding
Parent terms: is a adenyl ribonucleotide binding; is a anion binding
Aspect: molecular function
Evidence codes: IBA biological aspect of ancestor; IEA electronic annotation; ISS sequence or structural similarity

Genes annotated directly (3):
- MSH2 (mutS homolog 2): contributes to, IEA
- MSH6 (mutS homolog 6): contributes to, IEA
- NLRP3 (NLR family pyrin domain containing 3): enables, ISS

Genes annotated directly: enables, IEA (19):
ABCD1, ABCG1, APAF1, CHORDC1, COQ8A, ERN1, GCLC, GLUD1, LONP1, MIEF1, MYH10, MYH9, MYO18A, MYO3A, PPP5C, PRKAG2, PSMB8, RUVBL1, VCP

Genes annotated directly: enables, IBA (4):
- ATP5F1A (ATP synthase F1 subunit alpha)
- LOC704249 (phosphoglycerate kinase 1 pseudogene)
- PGK1 (phosphoglycerate kinase 1)
- PGK2 (phosphoglycerate kinase 2)
